Organism: Mus musculus
Source: Alliance of Genome Resources curated wild-type expression
Aspect: anatomical structure

Genes expressed here (1):
- Lingo1 (leucine rich repeat and Ig domain containing 1): (TS28, immunohistochemistry) PMID:18186492

Structure: horizontal nucleus of diagonal band
Identifier: EMAPA:38329
Parent terms: is a nucleus of diagonal band
